# early infantile epileptic encephalopathy

Organism: Xenopus tropicalis
Source: Alliance of Genome Resources disease annotations
Evidence codes: IEA electronic annotation

A neonatal period electroclinical syndrome that is characterized by tonic spasms and partial seizures.

Associated genes (16):
- stxbp1 (syntaxin binding protein 1): implicated via orthology, IEA based on stxbp1b (Dre)
- dnm3 (dynamin 3): implicated via orthology, IEA based on dyn-1 (Cel)
- got2 (glutamic-oxaloacetic transaminase 2): implicated via orthology, IEA based on Got2 (Mmu), got2a (Dre)
- idh3b (isocitrate dehydrogenase (NAD(+)) 3 beta): implicated via orthology, IEA based on IDH1 (Sce)
- arx (aristaless related homeobox): implicated via orthology, IEA based on Arx (Mmu)
- dnm2 (dynamin 2): implicated via orthology, IEA based on dyn-1 (Cel)
- dnm1 (dynamin 1): implicated via orthology, IEA based on dyn-1 (Cel)
- uba5 (ubiquitin like modifier activating enzyme 5): implicated via orthology, IEA based on uba-5 (Cel)
- ufsp2 (UFM1-specific peptidase 2): implicated via orthology, IEA based on odr-8 (Cel)
- ddrgk1 (DDRGK domain containing 1): implicated via orthology, IEA based on ufbp-1 (Cel)
- idh3a (isocitrate dehydrogenase (NAD(+)) 3 alpha): implicated via orthology, IEA based on IDH2 (Sce)
- cdk5rap3 (CDK5 regulatory subunit associated protein 3): implicated via orthology, IEA based on cdkr-3 (Cel)
- gnao1 (G protein subunit alpha o1): implicated via orthology, IEA based on goa-1 (Cel)
- idh3g (isocitrate dehydrogenase (NAD(+)) 3 gamma): implicated via orthology, IEA based on IDH1 (Sce)
- scn8a (sodium channel, voltage gated, type VIII alpha subunit): implicated via orthology, IEA based on Scn8a (Mmu)
- rars2 (arginyl-tRNA synthetase 2, mitochondrial): implicated via orthology, IEA based on MSR1 (Sce)

Further genes annotated to more specific terms (110):
- 42sp50 (Elongation factor 1 alpha)
- aars1 (alanyl-tRNA synthetase 1)
- actl6b (actin like 6B)
- adam22 (ADAM metallopeptidase domain 22)
- alg13l (ALG13, UDP-N-acetylglucosaminyltransferase subunit-like)
- ap3b2 (adaptor related protein complex 3 subunit beta 2)
- arhgef9 (Cdc42 guanine nucleotide exchange factor 9)
- arv1 (ARV1 homolog, fatty acid homeostasis modulator)
- cacna1a (calcium channel, voltage-dependent, P/Q type, alpha 1A subunit)
- cacna1e (calcium channel, voltage-dependent, R type, alpha 1E subunit)
- cad (carbamoyl-phosphate synthetase 2, aspartate transcarbamylase, and dihydroorotase)
- cdk19 (cyclin-dependent kinase 19)
- cdk8 (cyclin-dependent kinase 8)
- cdkl5 (cyclin dependent kinase like 5)
- cnpy3 (canopy FGF signaling regulator 3)
- cplx1 (complexin 1)
- cux2 (cut like homeobox 2)
- cyfip2 (cytoplasmic FMR1 interacting protein 2)
- dalrd3 (DALR anticodon binding domain containing 3)
- dennd5a (DENN/MADD domain containing 5A)
- dmxl2 (Dmx-like 2)
- dock7 (dedicator of cytokinesis 7)
- eef1a1 (eukaryotic translation elongation factor 1 alpha 1)
- eef1a1o (eukaryotic translation elongation factor 1 alpha 1, oocyte form)
- eef1a2 (eukaryotic translation elongation factor 1 alpha 2)
- fgf10 (fibroblast growth factor 10)
- fgf12 (fibroblast growth factor 12)
- fgf13 (fibroblast growth factor 13)
- fgf14 (fibroblast growth factor 14)
- fgf16 (fibroblast growth factor 16)
- fgf20 (fibroblast growth factor 20)
- fgf22 (fibroblast growth factor 22)
- fgf3 (fibroblast growth factor 3)
- fgf4 (fibroblast growth factor 4 (heparin secretory transforming protein 1, Kaposi sarcoma oncogene))
- fgf5 (fibroblast growth factor 5)
- fgf6 (fibroblast growth factor 6)
- fgf6l (fibroblast growth factor 6 like)
- fgf7 (fibroblast growth factor 7)
- fgf9 (fibroblast growth factor 9)
- frrs1l (ferric-chelate reductase 1-like)
- gabbr2 (gamma-aminobutyric acid (GABA) B receptor, 2)
- gabra1 (gamma-aminobutyric acid (GABA) A receptor, alpha 1)
- gabra2 (gamma-aminobutyric acid (GABA) A receptor, alpha 2)
- gabra5 (gamma-aminobutyric acid (GABA) A receptor, alpha 5)
- gabrb1 (gamma-aminobutyric acid (GABA) A receptor, beta 1)
- gabrb3 (gamma-aminobutyric acid (GABA) A receptor, beta 3)
- gabrg2 (gamma-aminobutyric acid (GABA) A receptor, gamma 2)
- gad1 (glutamate decarboxylase 1)
- gls (glutaminase)
- gls2 (glutaminase 2)
- grin2b (glutamate receptor, ionotropic, N-methyl D-aspartate 2B)
- grin2d (glutamate receptor, ionotropic, N-methyl D-aspartate 2D)
- guf1 (GTP binding elongation factor GUF1)
- hap1 (huntingtin-associated protein 1)
- hcn1 (hyperpolarization activated cyclic nucleotide gated potassium channel 1)
- hnrnpu (heterogeneous nuclear ribonucleoprotein U (scaffold attachment factor A))
- itpa (inosine triphosphatase)
- kcna2 (potassium channel, voltage gated shaker related subfamily A, member 2)
- kcnb1 (potassium channel, voltage gated Shab related subfamily B, member 1)
- kcnq2 (potassium channel, voltage gated KQT-like subfamily Q, member 2)
- kcnq3 (potassium voltage-gated channel subfamily Q member 3)
- kcnq4 (potassium channel, voltage gated KQT-like subfamily Q, member 4)
- kcnq5 (potassium channel, voltage gated KQT-like subfamily Q, member 5)
- kcnt1 (potassium channel, sodium activated subfamily T, member 1)
- kcnt2 (potassium channel, sodium activated subfamily T, member 2)
- LOC100496635 (excitatory amino acid transporter 2)
- LOC116408406 (rho-related BTB domain-containing protein 2-like)
- LOC116411669 (trafficking kinesin-binding protein 1-like)
- mdh1 (malate dehydrogenase 1)
- mdh2 (malate dehydrogenase 2)
- necap1 (NECAP endocytosis associated 1)
- neurod2 (neuronal differentiation 2)
- ntrk2 (neurotrophic receptor tyrosine kinase 2)
- pacs2 (phosphofurin acidic cluster sorting protein 2)
- pars2 (prolyl-tRNA synthetase 2, mitochondria)
- phactr1 (phosphatase and actin regulator 1)
- piga (phosphatidylinositol glycan anchor biosynthesis class A)
- pigb (phosphatidylinositol glycan anchor biosynthesis class B)
- pigp (phosphatidylinositol glycan anchor biosynthesis class P)
- pigq (phosphatidylinositol glycan anchor biosynthesis class Q)
- plcb1 (phospholipase C beta 1)
- pnkp (polynucleotide kinase 3'-phosphatase)
- rhobtb1 (Rho related BTB domain containing 1)
- rhobtb2 (Rho related BTB domain containing 2)
- rnf13 (ring finger protein 13)
- scn1a (sodium channel, voltage gated, type I alpha subunit)
- scn1b (sodium channel, voltage gated, type I beta subunit)
- scn2a (sodium channel, voltage gated, type II alpha subunit)
- scn3a (sodium channel, voltage gated, type III alpha subunit)
- scn4a (sodium channel, voltage gated, type IV alpha subunit)
- scn5a (sodium channel, voltage gated, type V alpha subunit)
- sik1 (salt inducible kinase 1)
- slc12a5 (solute carrier family 12 member 5)
- slc13a5 (solute carrier family 13 member 5)
- slc1a2 (solute carrier family 1 member 2)
- slc25a12 (solute carrier family 25 member 12)
- slc25a22 (solute carrier family 25 (mitochondrial carrier: glutamate), member 22)
- slc35a2 (solute carrier family 35 member A2)
- smc1a (structural maintenance of chromosomes 1A)
- sptan1 (spectrin, alpha, non-erythrocytic 1)
- st3gal3 (ST3 beta-galactoside alpha-2,3-sialyltransferase 3)
- stxbp2 (syntaxin binding protein 2)
- synj1 (synaptojanin 1)
- tbc1d24 (TBC1 domain family member 24)
- trak1 (trafficking protein, kinesin binding 1)
- trak2 (trafficking protein, kinesin binding 2)
- ugdh (UDP-glucose 6-dehydrogenase)
- ugp2 (UDP-glucose pyrophosphorylase 2)
- wwox (WW domain containing oxidoreductase)
- ywhag (tyrosine 3-monooxygenase/tryptophan 5-monooxygenase activation protein gamma)

Identifier: DOID:0050709
Synonyms: DEVELOPMENTAL ENCEPHALOPATHY WITH EPILEPSY; EARLY-INFANTILE DEE; early infantile epileptic encephalopathy with burst-suppression; EARLY INFANTILE EPILEPTIC ENCEPHALOPATHY WITH SUPPRESSION BURSTS
Parent terms: is a neonatal period electroclinical syndrome
Child terms with annotated genes: congenital disorder of glycosylation type IIm (1); developmental and epileptic encephalopathy 64 (3); developmental and epileptic encephalopathy 85 (1); developmental and epileptic encephalopathy 90 (1); multiple congenital anomalies-hypotonia-seizures syndrome 2 (1); developmental and epileptic encephalopathy 8 (1); developmental and epileptic encephalopathy 56 (1); developmental and epileptic encephalopathy 55 (1); developmental and epileptic encephalopathy 57 (1); developmental and epileptic encephalopathy 58 (1); developmental and epileptic encephalopathy 59 (1); developmental and epileptic encephalopathy 39 (1); developmental and epileptic encephalopathy 15 (1); developmental and epileptic encephalopathy 23 (1); developmental and epileptic encephalopathy 32 (1); developmental and epileptic encephalopathy 38 (1); developmental and epileptic encephalopathy 54 (1); developmental and epileptic encephalopathy 50 (1); developmental and epileptic encephalopathy 62 (3); developmental and epileptic encephalopathy 11 (1); Dravet syndrome (7); developmental and epileptic encephalopathy 44 (1); developmental and epileptic encephalopathy 47 (14); developmental and epileptic encephalopathy 63 (1); developmental and epileptic encephalopathy 40 (1); developmental and epileptic encephalopathy 45 (1); developmental and epileptic encephalopathy 24 (1); developmental and epileptic encephalopathy 65 (1); developmental and epileptic encephalopathy 19 (1); developmental and epileptic encephalopathy 60 (1); developmental and epileptic encephalopathy 51 (1); developmental and epileptic encephalopathy 61 (1); developmental and epileptic encephalopathy 37 (1); developmental and epileptic encephalopathy 4 (2); developmental and epileptic encephalopathy 31A (1); developmental and epileptic encephalopathy 5 (1); developmental and epileptic encephalopathy 14 (1); developmental and epileptic encephalopathy 3 (1); developmental and epileptic encephalopathy 49 (1); developmental and epileptic encephalopathy 41 (2); developmental and epileptic encephalopathy 21 (1); developmental and epileptic encephalopathy 27 (1); developmental and epileptic encephalopathy 13 (1); developmental and epileptic encephalopathy 66 (1); developmental and epileptic encephalopathy 43 (1); developmental and epileptic encephalopathy 48 (1); developmental and epileptic encephalopathy 16 (1); developmental and epileptic encephalopathy 17 (1); developmental and epileptic encephalopathy 29 (1); developmental and epileptic encephalopathy 28 (1); developmental and epileptic encephalopathy 25 (1); developmental and epileptic encephalopathy 42A (1); developmental and epileptic encephalopathy 52 (1); developmental and epileptic encephalopathy 46 (1); microcephaly, seizures, and developmental delay (1); developmental and epileptic encephalopathy 35 (1); developmental and epileptic encephalopathy 12 (1); developmental and epileptic encephalopathy 34 (1); developmental and epileptic encephalopathy 26 (1); developmental and epileptic encephalopathy 7 (4)
